AKAP8 (A-kinase anchoring protein 8)
Homo sapiens, ChEA3 tissue library, cervix

Content: genes co-expressed with the factor in samples of this tissue

Co-expressed genes (300):
CHERP, SETD1A, RNF44, DHX37, P2RY11, ABCD1, DDX54, ARRDC2, ZC3H18, MAP1S, SF3A2, PPAN, PRICKLE3, HMG20B, MED25, SMARCA4, RBM10, RP13-128O4.3, AMH, TEAD4, CACTIN, NR1H2, MSLNL, DOHH, CCNP,
TJAP1, CCDC166, MAP3K10, UBQLN4P1, AC112497.1, FBRSL1, ZIC2, RAB40C, ZNF653, DOT1L, ALG3, SLC25A6, RAVER1, PTPN23, MCRIP2P1, CYBA, CRTC2, ZG16B, KRTAP5-1, LLNLR-304A6.2, SGTA, LTBR, CCDC86, PRR14, SIN3B,
ARAF, GRIN2D, FCHO1, KRI1, OTUD5, SAMD1, NR2F6, BAG6, ZNF296, CDC34, OTX1, DDA1, TLX3, NPRL3, PELP1, RRP1, ZNF628, BRPF1, MBD6, SETD1B, BARX1, DNAJA3, PPAN-P2RY11, CAMSAP3, PTBP1,
CLASRP, GALR2, GATA2, CCDC124, TRMT1, STX1A, MISP, RTL8A, UBQLN4, CCNO, BGLAP, RRP9, XAB2, EIF3B, C1QL1, RAD23A, CCDC12, MATK, EXOSC5, PRCC, NCLN, MFSD12, HEY2, SRM, CDC37,
MAP2K7, C1QTNF12, BTBD2, ATP5MC2, ELK1, SSTR5, RNF126, SOX18, AC068134.10, TRAP1, RPAP1, NOC4L, USF2, GNMT, REXO1, EIF3G, SYVN1, SAP25, KCNAB2, ATN1, SIX2, REPIN1, AUP1, USP21, MAFK,
LRP5, BCOR, ZNRF2P1, UBALD1, MIF, FAM174C, CBX8, DRD4, GPX1, SUGP1, NHLH1, KCNK7, ADAMTSL5, ORAI1, RPS16, AC006011.4, MRPL4, WBP2, AC005077.14, METTL26, NFKBIL1, FAM222A, HYAL3, CCDC137, SPACDR,
FBXL16, LYPD3, GADD45GIP1, FKBP8, HOXC10, SAMD10, SRRT, AXIN1, INO80E, HAUS7, TTC9B, ZNF579, PDE6G, THOP1, GPRC5C, PLPPR2, RP11-80H5.5, SDHAF1, TCOF1, RARA, ANO8, NLGN3, B4GALT3, PCIF1, CDK16,
CDR2L, GORASP1, INPPL1, ATP6V0C, DDX41, QRICH1, DUSP9, B4GALT2, TCF3, ZNF768, UBAP2L, ZNF777, PYCR1, PPP1R26, DCAF15, PIERCE1, ZC3H3, TICAM1, ATXN2L, MLST8, HPCAL1, HSPBP1, TIMM17B, MNX1, SLC19A1,
ZYX, RAB11B, ZNF384, RP11-5A19.5, RPP25, FARSA, KMT5C, MEF2B, FHL3, PPP1R14D, U2AF2, TM4SF1, STX10, DNAAF5, DLX4, AGAP3, EFNA2, ADM5, RP11-540D14.8, GRINA, PPME1, NOC2L, TCEA2, PEMT, CC2D1A,
IDH3G, SLC25A39, POLR2E, ZNF598, ADGRE5, MRPS34, RNF220, OSBP2, EEF2, FAM78A, RPUSD2, TRPM2, SLX9, CARM1, FURIN, RIN1, AIFM2, CPTP, TUFM, UPF1, SCAF1, AKT1S1, ZMIZ2, RELA, DAZAP1,
HOXC13, SCYL1, HSD17B1P1, MEN1, SUPT5H, RBM42, SF3B4, CBX4, ALKBH4, TMEM11, TSR3, SNRNP70, ZNF787, AGPAT2, DDX23, C6orf136, UBE2O, SLC8B1, DDX39A, WIPI2, RASIP1, TSKU, KCNQ4, ULK1, RP4-583P15.14,
INPP5E, CCER2, LMTK1, AVPI1, RTN4RL2, WBP1LP2, TNK1, COLGALT1, CSNK1G2, SPINDOC, FIZ1, RHOV, PLIN3, IQSEC2, TESC, CTD-2550O8.5, PES1, ATP5MF-PTCD1, EMD, ST6GALNAC4, CTU1, PEX14, PIM2, HSD3B7, CCDC97
